# increased susceptibility to parasitic infection induced morbidity/mortality

Organism: Mus musculus
Source: Mouse Genome Informatics, Mammalian Phenotype annotations of single-gene genotypes

increased likelihood that an organism will display the expected moribund state caused by a parasitic invasion or from components of or toxins produced by parasites

Genes whose perturbation gives this phenotype (10):
- Irgm2 (immunity-related GTPase family M member 2): Irgm2<em1Myam>/Irgm2<em1Myam> PMID:34078740
- Nkg7 (natural killer cell group 7 sequence): Nkg7<tm1.1(KOMP)Vlcg>/Nkg7<tm1.1(KOMP)Vlcg> PMID:32839608
- Il27 (interleukin 27): Il27<tm1Lex>/Il27<tm1Lex> PMID:22981537
- Gbp2 (guanylate binding protein 2): Gbp2<tm1.1Kpf>/Gbp2<tm1.1Kpf> PMID:23248289
- Hmox1 (heme oxygenase 1): Hmox1<tm1Mlee>/Hmox1<tm1Mlee> PMID:19706490
- Batf2 (basic leucine zipper transcription factor, ATF-like 2): Batf2<tm1Kmm>/Batf2<tm1Kmm>
- Il4 (interleukin 4): Il4/Il13<tm3Anjm>/Il4/Il13<tm3Anjm> PMID:10679097; Il4<tm2Nnt>/Il4<tm2Nnt> PMID:10679097
- Ifng (interferon gamma): Ifng<tm1Ts>/Ifng<tm1Ts> PMID:9794653; Ifng<tm1Ts>/Ifng<tm1Ts> PMID:7908325; Ifng<tm1Ts>/Ifng<tm1Ts> PMID:8892638
- Il13 (interleukin 13): Il4/Il13<tm3Anjm>/Il4/Il13<tm3Anjm> PMID:10679097
- Aqp4 (aquaporin 4): Aqp4<tm1.1Lmno>/Aqp4<tm1.1Lmno> PMID:23277579

Identifier: MP:0010750
Synonyms: decreased resistance to parasitic infection induced morbidity/mortality; increased sensitivity to parasitic infection induced morbidity/mortality; increased susceptibility to parasite infection induced morbidity/mortality
Parent terms: is a increased susceptibility to parasitic infection; is a increased susceptibility to infection induced morbidity/mortality
